box C/D sno(s)RNA binding
Xenopus laevis, Gene Ontology annotations

Binding to a box C/D small nucleolar RNA.

Identifier: GO:0034512
Parent terms: is a snoRNA binding
Aspect: molecular function
Evidence codes: IEA electronic annotation

Genes annotated directly (2):
- snu13.L (small nuclear ribonucleoprotein 13 L homeolog): enables, IEA
- snu13.S (small nuclear ribonucleoprotein 13 S homeolog): enables, IEA
